Gene set: PMC8752721-42003 2021 2991 MOESM4 ESM.xlsx-Fig3 E2F2-gene E2F2
Species: Homo sapiens
Database: Enrichr library Rummagene transcription factors
Study: PMC8752721
Set type: gene sets mined from supplementary tables of open-access papers
Resource: https://rummagene.com/

Genes (508):
BLTP3B BPNT2 CDC50A CENPU CIAO2A CNOT9 CYRIB E2F2 E2F7 E2F8 ECHDC1 ECT2 EFCAB14 EGLN1 EIF2S1 EIF2S2 EIF3I EIF4A1 EIF4E3 EIF4G2 ELOC EMC7 ENO1 ENY2 EPB41L3
ERH ERLIN1 ERO1A ERP44 ESCO2 EVI2A EVI2B EVI5 EXO1 EXOC6 F5 FABP5 FABP5P3 FAM120A FAM20A FANCI FANCL FAR2 FBXL5 FBXO5 FCGR1A FCGR1BP FCGR2A FGL2 FKBP1A
FKBP1C FUCA1 FUCA2 GABARAP GABARAPL2 GALC GALNT1 GAPDH GASK1B GBE1 GCA GDE1 GDI2 GGCT GGH GINS1 GINS2 GLB1 GLIPR2 GLRX GM2A GMNN GNAI3 GNB1 GNG10
GNG5 GNG5B GNS GOLPH3 GORASP2 GPD2 GPN3 GSK3B GSR GTF3C6 GTSE1 GYG1 HAT1 HDLBP HEBP1 HIGD1A HJURP HK2 HK3 HMGB1 HMGB3 HMMR HNRNPAB HORMAD1 HPRT1
HPSE HSD17B4 HSP90B1 HSP90B2P HTATIP2 ICOSLG IDE IDH1 IDH2 IER3IP1 IFI30 IFNAR2 IGSF6 IKBIP IQGAP2 IRF2 ITFG1 JAK2 JCHAIN JKAMP JPT1 KCNE3 KDELR1 KDELR2 KDM1B
KGD4 KIF11 KIF13A KIF14 KIF15 KIF18A KIF20A KIF23 KIF2C KIF4A KIF4B KIF5B KIFC1 LAMP2 LAMTOR2 LAPTM4A LBR LDHA LMNB1 LPCAT2 LPGAT1 LRRK2 LSM12 LSM3 LTA4H
LTBR LY96 LYPLA1 MAD2L1 MAN1A1 MAPK14 MBD2 MCM10 MCM4 MCMBP MCTP1 MDM2 ME2 MEGF9 MELK METTL9 MFSD1 MGAT2 MGST1 MICU1 MKI67 MLH1 MLX MND1 MNDA
MOB1A MPC1 MRPS18C MTCH2 MTHFD1 MTHFD2 MTPN MYBL2 MYL12A MYL12B MYOF MZB1 NAA50 NAIP NANS NASP NCAPG NCAPG2 NCAPH NCEH1 NCKAP1L NCSTN NDUFAF1 NDUFB9 NDUFV2
NETO2 NEU1 NFE2 NIPSNAP2 NLRC4 NMI NOMO1 NOMO2 NOMO3 NOP10 NPC2 NPTN NRDC NT5C2 NT5DC2 NUCB1 NUF2 NUMB NUS1 NUSAP1 OAF OAT OAZ1 OIP5 ORC1
ORC6 OS9 OSBPL8 OSCAR OSTC OSTM1 P2RY13 PAICS PAK1 PAPSS1 PAQR4 PBK PCLAF PCMT1 PCNA PCTP PDIA3 PDIA4 PDIA6 PFDN1 PGAM1 PGAM4 PGD PGM2 PHKB
PHTF1 PICALM PIMREG PKM PLAC8 PLBD1 PLK1 PLK4 PLXNC1 PNPO POLQ POMP PPIL1 PPP3R1 PPT1 PRCP PRDX1 PRDX3 PRDX4 PRKAG1 PRKAR1A PRPS2 PRR11 PRRG4 PSAT1
PSMA3 PSMA4 PSMA5 PSMA6 PSMB2 PSMB8 PSMC2 PSMD11 PSMD14 PSME2 PSME3 PTEN PTGES3 PTP4A2 PTPN2 PTTG1 PTTG2 PTTG3P PYCR1 PYHIN1 QPCT RAB10 RAB11A RAB13 RAB31
RAB32 RAB6A RAB6C RAB6D RAB7A RAB8A RAC1 RACGAP1 RAD23B RAD51 RAD51AP1 RANBP1 RANBP9 RB1 RBBP8 RBM47 RBP7 RCBTB2 REEP3 REEP5 RFX3 RHOA RNASE2 RNASE3 RNF13
RNF135 RNF149 RP2 RPN1 RRM1 RRM2 RTN3 RTN4 S100A11 S100A6 S100A8 S100A9 S1PR3 SAP30 SARNP SCARB2 SCD SCP2 SCPEP1 SDC3 SDHD SEC11A SEC11C SEC23B SEC24D
SEC61G SECTM1 SEL1L SELENOS SELENOT SELL SEMA4A SEPHS2 SERBP1 SERPINA1 SF3B6 SH3BGRL SH3GLB1 SHCBP1 SHOC2 SHTN1 SIGLEC10 SIGLEC11 SIGLEC16 SIRPB1 SIRPD SIRPG SKA1 SKA2 SKA3
SKAP2 SLBP SLC22A15 SLC25A24 SLC25A46 SLC31A1 SLC35A5 SLC35B1 SLC39A7 SLC44A1 SLC66A3 SLC71A2 SLC7A7 SLC8A1 SLC9A9 SLITRK4 SMC4 SNAP23 SNAPIN SNRPB2 SNRPC SNTB1 SNX10 SNX27 SNX3
SNX5 SORT1 SPAG5 SPC25 SPECC1 SPOPL SPTLC2 SPTSSA SQOR SRP54 SRPK1 SSR1 SSR3 STARD3NL STARD7 STK3 STMN1 STOM STRIP2 STT3A STX11 SUMO2 SUSD1 TALDO1 TAX1BP1
TFDP1 TFDP3 THOC7 TICRR TIFA TIMMDC1 TK2 TLR8 TM2D1 TM9SF2 TMCO1 TMED2 TMED7 TMED7-TICAM2 TMEM144 TMEM167A TMEM33 TMEM50A TMEM59 TMEM9B TMPO TMX1 TNFRSF17 TNFSF13B TOP2A
TOR1AIP2 TPMT TPP1 TPX2 TRAM1 TRAPPC3 TRIP13 TRIQK TTK TUBA1B TUBA1C TUBG1 TXN TXNDC17 TXNDC5 TXNL1 TXNRD1 TYMP TYMS UBE2A UBE2C UBE2D3 UBE2J1 UBE2K UBE2L3
UBE2L5 UBE2L6 UBE2T UGP2 USO1 UTP11 VAMP3 VAMP7 VBP1 VCAN VCP VDAC1 VDAC2 VMP1 VPS41 WASHC5 WDR41 WIPI1 WSB2 XRN2 YIPF3 YWHAE YWHAH YWHAZ ZBTB20
ZDHHC20 ZDHHC3 ZNF292 ZNF367 ZNF438 ZNF804A ZNF827 ZWINT
